# LINC01138

Organism: Homo sapiens
Source: Enrichr library lncHUB lncRNA Co-Expression
Set type: genes whose expression correlates most with the named gene across public RNA-seq samples
Resource: https://amp.pharm.mssm.edu/lnchub/

Genes (100):
SPDYE9, MZF1, SPDYE8, RABL2A, LRRC37B, TIGD1, LY6G5B, FAM193A, ZNF692, DNHD1, ARL17B, SPDYE16, SPDYE2B, ZNF580, SETDB1, IDUA, VMAC, ANKRD36B, ZNF789, NPIPB7, AGAP4, TSSK3, CCDC200, DUSP28, INTS3,
AGAP5, EHMT2, RSRP1, ZNF529, SPDYE6, ZNF43, MSH5-SAPCD1, ANKRD36, KHDC4, ZNF26, ZNF782, ZNF439, NPIPB13, CLHC1, NBPF19, TRMT10B, ARL17A, NPIPB5, NPIPB11, DNAH1, ZNF814, GPHRB, CARD9, ZNF345, SUGP2,
WDR27, SAMD10, NPIPB4, EBLN2, DXO, HSH2D, NKTR, NPIPB8, BTBD18, C20orf96, C2orf68, LRRC37A, FAM228B, SPDYE3, SPDYE5, NOTCH2NLA, POLG2, NPIPB2, NPIPB3, ACCS, PHYKPL, SPDYE2, ZNF785, ZNF579, LRRC37A2,
SPDYE1, NUTM2G, SPDYE21, OGT, GLI4, METTL3, NPIPB12, ZNF333, NFE2, AGAP6, MDM4, ZNF169, CLK2, NPIPB6, MSH5, C3orf62, SOX12, FAM229A, LRRC37A3, ATG16L2, NPIPB9, PPOX, CD160, QTGAL, ZNF506
